# Ankylosing Spondylitis

Organism: Homo sapiens
Source: miEAA, HMDD precursor

microRNAs (7):
- hsa-mir-499a
- hsa-mir-21
- hsa-mir-155
- hsa-mir-29a
- hsa-mir-146a
- hsa-let-7i
- hsa-mir-10b
